Infant Leukemia
Homo sapiens, Harmonizome dataset DisGeNET Gene-Disease Associations

Link: https://www.disgenet.org/browser/0/1/0/C4054726
Set type: disease
Association: gene-disease associations curated from genetic association studies
Measurement: genetic association by data aggregation from genome-wide association and other genetic association studies

Genes (26):
BCR, TOP2B, CD22, NEBL, SLCO6A1, TNF, ETV6, GSTK1, RUNX1, NEB, IGF2, AFF3, KMT2A, CD34, NQO1, MLLT1, FLT3, MPO, AFF1, TOP2A, CD19, NAT2, HPRT1, FUT1, LIPA,
AFF4
